Organism: Caenorhabditis elegans
Source: WormEnrichr library GO Biological Process 2018
Set type: genes annotated to a Gene Ontology biological process

Genes (11):
- cdc-48.3 (ATPase family protein 2 homolog)
- cnt-1 (ANK_REP_REGION domain-containing protein;Arf-GAP with coiled-coil, ANK repeat and PH domain-containing protein 2;Truncated cnt-1)
- dnj-7 (J domain-containing protein)
- egg-4 (Inactive protein-tyrosine phosphatase egg-4)
- egg-5 (Inactive protein-tyrosine phosphatase egg-5)
- F37A4.2 (PRKRIP1 family protein)
- inx-19 (Innexin-19)
- nsy-4 (Clc-like protein)
- rei-1 (Guanine nucleotide exchange factor rei-1)
- rei-2 (Guanine nucleotide exchange factor rei-2)
- wee-1.3 (Membrane-associated tyrosine- and threonine-specific cdc2-inhibitory kinase wee-1.3)

Gene set: negative regulation of protein kinase activity (GO:0006469)
